Organism: Homo sapiens
Source: Human Phenotype Ontology gene annotations

Genes with this phenotype in their diseases (15):
- ADAMTS2 (ADAM metallopeptidase with thrombospondin type 1 motif 2): Dermatosparaxis Ehlers-Danlos syndrome (ORPHA:1901, very frequent)
- ADAMTSL2 (ADAMTS like 2): Dermatosparaxis Ehlers-Danlos syndrome (ORPHA:1901, very frequent)
- ARL6IP6 (ARF like GTPase 6 interacting protein 6): Cutis marmorata telangiectatica congenita (ORPHA:1556, very frequent)
- CBS (cystathionine beta-synthase): Homocystinuria due to cystathionine beta-synthase deficiency (ORPHA:394, occasional)
- CHST14 (carbohydrate sulfotransferase 14): Musculocontractural Ehlers-Danlos syndrome (ORPHA:2953, very frequent)
- DSE (dermatan sulfate epimerase): Musculocontractural Ehlers-Danlos syndrome (ORPHA:2953, very frequent)
- EPHB2 (EPH receptor B2): bleeding disorder, platelet-type, 22 (OMIM:618462, 2/2)
- F13A1 (coagulation factor XIII A chain): Congenital factor XIII deficiency (ORPHA:331, frequent)
- F13B (coagulation factor XIII B chain): Congenital factor XIII deficiency (ORPHA:331, frequent)
- F8 (coagulation factor VIII): Moderate hemophilia A (ORPHA:169805, frequent)
- GNA11 (G protein subunit alpha 11): Cutis marmorata telangiectatica congenita (ORPHA:1556, very frequent)
- PROS1 (protein S): Severe hereditary thrombophilia due to congenital protein S deficiency (ORPHA:743, frequent)
- PTEN (phosphatase and tensin homolog): Bannayan-Riley-Ruvalcaba syndrome (ORPHA:109, frequent)
- SERPINE1 (serpin family E member 1): Congenital plasminogen activator inhibitor type 1 deficiency (ORPHA:465, frequent)
- SLC35A1 (solute carrier family 35 member A1): SLC35A1-CDG (ORPHA:238459, very frequent); SLC35A1-congenital disorder of glycosylation (OMIM:603585)

Further genes annotated to more specific terms (242):
NEU1, GGCX, FCGR2C, TET2, F10, PRKG1, RASGRP2, MCFD2, JAK2, PEPD, FAS, MTAP, FOXE3, RREB1, EFEMP2, STX11, TOP2B, FANCE, FERMT3, HLA-DPB1, FANCC, ITGA2B, PLAU, FASLG, AIP,
PLEC, APOA1, SOS2, FGA, UNC13D, COMT, GATA1, ITGA2, SLC51A, F7, ZBTB16, PRKAR1A, NABP1, PROC, MYH9, COL1A2, ACTA2, HIRA, COL1A1, FLNA, MRAS, FKBP14, ANKRD26, PLCG1, GATA2,
NRAS, RIT1, GP9, TBXA2R, USP8, DNM1L, CLCN7, STIM1, LYST, PTPN11, GIMAP5, MAT2A, TGFB2, ATRX, ABCC6, ARMC5, ACTN1, TP53, SLC39A13, BRAF, CALR, GNE, HPS6, MAP2K1, NFIX,
TNFRSF1A, SH2B3, TBL1XR1, TGFBR1, PAN2, TGFBR2, NLRP3, SCARB2, EMILIN1, LYN, PRF1, HPS1, PML, NTRK1, PTPN22, LOX, AEBP1, MVK, TFR2, HBA1, ETHE1, GFI1B, STAT3, SMAD2, MYH11,
C2, SBDS, FIP1L1, ZNF469, PRTN3, TPM4, BGN, RUNX1, SERPINF2, LZTR1, PLOD1, HPS3, VKORC1, SNX10, TREX1, CTLA4, JMJD1C, IPO8, SAMD9, HOXA11, ITPR3, PRDM5, SOS1, PRKACA, B3GALT6,
ATP7B, GP1BA, SLC37A4, MYD88, HCK, LMAN1, GNA14, COL5A1, GBA1, KDM1A, THBS2, CFH, C1S, RIN2, FGB, STXBP2, ORAI1, UFD1, RRAS, BLOC1S3, BLOC1S5, SMAD4, KRAS, CDH23, DPP9,
TERT, F5, HPS4, CBL, ADA2, COL5A2, SLC2A10, MAPK1, AMOTL1, FUCA1, PDE11A, TERC, ELN, TCIRG1, NR3C1, RAF1, EFEMP1, VWF, FANCD2, SEC24C, NBEAL2, OCLN, TNFSF11, ITGB3, C1R,
IFNG, HPS5, USP18, RRAS2, CD109, PTPRJ, ATP7A, COG8, GP1BB, CD81, ANO6, CASP10, TNXB, MFAP5, FYB1, NAGA, USP48, THSD4, TBX1, BCOR, F2, HLA-DPA1, C4A, PLOD3, CFHR3,
OSTM1, DCLRE1B, TGFB3, FBN1, FANCA, SLFN14, FGG, GNAS, DTNBP1, LCP2, ARVCF, F9, TRPM7, NUMA1, CFHR1, PYCR1, NPM1, MPL, HBA2, RNU5B-1, SIK3, IRF2BP2, ETV6, RARA, CREB3L1,
SPRED2, HEY2, GSN, P2RY12, ACP5, TUBA8, RASA2, COL3A1, TUBB1, RAB27A, ENPP1, MYLK, GP6, WAS, PRKACG, STAT5B, SMAD3

Phenotype: Subcutaneous hemorrhage
This term refers to an abnormally increased susceptibility to bruising (purpura, petechiae, or ecchymoses).
Identifier: HP:0001933
Synonyms: Bleeding below the skin; Subcutaneous haemorrhage
Parent terms: is a Abnormal bleeding; is a Vascular skin abnormality
Child terms with annotated genes: Bruising susceptibility (190); Purpura (126); Spontaneous hematomas (19)
